mir27a
Homo sapiens, Harmonizome dataset GeneRIF Biological Term Annotations

Set type: biological term
Association: gene-biological term associations from literature-supported statements describing functions of genes
Measurement: association by literature curation

Genes (37):
- IL10 (interleukin 10)
- MIR24-1 (microRNA 24-1)
- HIPK2 (homeodomain interacting protein kinase 2)
- MIR223 (microRNA 223)
- ESR1 (estrogen receptor 1)
- MCPH1 (microcephalin 1)
- MIR182 (microRNA 182)
- ZBTB10 (zinc finger and BTB domain containing 10)
- MIR23A (microRNA 23a)
- FBXW7 (F-box and WD repeat domain containing 7)
- MIR96 (microRNA 96)
- PRF1 (perforin 1)
- MIR24-2 (microRNA 24-2)
- TP53 (tumor protein p53)
- AGGF1 (angiogenic factor with G-patch and FHA domains 1)
- SPRY2 (sprouty RTK signaling antagonist 2)
- GTF2H2 (general transcription factor IIH subunit 2)
- RUNX1 (RUNX family transcription factor 1)
- MIR146A (microRNA 146a)
- MIR221 (microRNA 221)
- MET (MET proto-oncogene, receptor tyrosine kinase)
- MIR27B (microRNA 27b)
- PHB1 (prohibitin 1)
- MIR451A (microRNA 451a)
- DPYD (dihydropyrimidine dehydrogenase)
- GZMB (granzyme B)
- FOXO1 (forkhead box O1)
- MIR199B (microRNA 199b)
- KRAS (KRas proto-oncogene, GTPase)
- CCNE1 (cyclin E1)
- MMP13 (matrix metallopeptidase 13)
- MIR27A (microRNA 27a)
- MIR140 (microRNA 140)
- MYC (MYC proto-oncogene, bHLH transcription factor)
- ABCB1 (ATP binding cassette subfamily B member 1)
- IGFBP5 (insulin like growth factor binding protein 5)
- EGFR (epidermal growth factor receptor)
